# swelling

Organism: Homo sapiens
Source: Harmonizome dataset GeneRIF Biological Term Annotations
Set type: biological term
Association: gene-biological term associations from literature-supported statements describing functions of genes
Measurement: association by literature curation

Genes (20):
ALOX5 APOL1 AQP1 AQP3 C3AR1 C5AR1 CLCN3 EPO NFKB1 NGFR NOS3 SLC12A4 SLC12A5 SLC12A6 SLC12A7 SOD1 SOD2 TP53 UCN VEGFA
